Curated Gene Ontology annotations of one organism
Evidence codes: ISS sequence or structural similarity

negative regulation of gene expression (biological process, GO:0010629)
- A0MPW0 (POU domain protein): involved in, ISS

positive regulation of gene expression (biological process, GO:0010628)
- A0MPW0: involved in, ISS

chromatin (cellular component, GO:0000785)
- A0MPW0: located in, ISS

cis-regulatory region sequence-specific DNA binding (molecular function, GO:0000987)
- A0MPW0: enables, ISS

cytokine binding (molecular function, GO:0019955)
- A0MPW0: enables, ISS

Organism: Microtus rossiaemeridionalis
